Organism: Mus musculus
Source: Alliance of Genome Resources curated wild-type expression (part 4 of 11)
Aspect: anatomical structure
Further genes annotated only to more specific terms: 830

Genes expressed here, continued:
- Kmt2c: (TS17, RNA in situ) PMID:16459028
- Xpnpep3: (TS28, knock-in reporter) PMID:24194600
- Slc27a3: (TS22, RNA in situ) PMID:14681479
- P4hb: (TS22, RNA in situ) PMID:14681479
- Calb2: (TS22, RNA in situ) PMID:14681479; (TS28, RT-PCR); 4 more
- Laptm4a: (TS28, RT-PCR)
- Fndc5: (TS19, RNA in situ) PMID:12384288; (TS17, RNA in situ) PMID:12384288
- F13a1: (TS28, knock-in reporter) PMID:24194600
- Abtb2: (TS21, RNA in situ) PMID:15618518
- Cdca7: (TS22, RNA in situ) PMID:14681479
- Rfc1: (TS17, RNA in situ) PMID:20059953; (TS21, RNA in situ) PMID:15618518
- Gmppb: (TS22, RNA in situ) PMID:14681479
- Ptpre: (TS21, immunohistochemistry) PMID:19727691; (TS21, western) PMID:19727691; 1 more
- Cbln2: (TS28, RNA in situ) PMID:16602821; (TS28, RNA in situ) PMID:37298722; 3 more
- Mir125b-2: (TS27, northern) PMID:15845075; (TS28, northern) PMID:15845075
- Ndufs3 (NADH:ubiquinone oxidoreductase core subunit S3): (TS22, RNA in situ) PMID:14681479
- Spaar: (TS23, RNA in situ) PMID:21267068
- Tbx3: (TS28, RNA in situ) PMID:16602821; (TS23, RNA in situ) PMID:16602821
- Fus: (TS21, RNA in situ) PMID:15618518; (TS27, RNA in situ) PMID:16033648; 2 more
- Ccn1: (TS22, RNA in situ) PMID:14681479
- Tmlhe: (TS20, RNA in situ) PMID:17408883
- Ercc5 (excision repair cross-complementing rodent repair deficiency, complementation group 5): (TS23, RNA in situ) PMID:16602821; (TS28, RNA in situ) PMID:16602821; 1 more
- Bcl2l1: (TS28, RT-PCR)
- Slc44a5: (TS23, RNA in situ) PMID:21267068
- Tgfa: (TS28, RT-PCR)
- Baalc: (TS28, RNA in situ) PMID:16602821
- Ulk1: (TS19, RNA in situ) PMID:16602821; (TS28, RNA in situ) PMID:16602821; 1 more
- Mir9-1: (TS19, RNA in situ) PMID:23134481; (TS27, northern) PMID:15845075; 1 more
- Asic4: (TS28, knock-in reporter) PMID:24194600
- Cadps: (TS19, RNA in situ) PMID:16602821; (TS28, RNA in situ) PMID:16602821; 2 more
- Foxp1: (TS21, RNA in situ) PMID:12711548; (TS28, knock-in reporter) PMID:24194600
- Neto2 (neuropilin (NRP) and tolloid (TLL)-like 2): (TS23, RNA in situ) PMID:16602821; (TS28, RNA in situ) PMID:16602821; 1 more
- Fgfr4: (TS23, RNA in situ) PMID:16602821; (TS22, RT-PCR) PMID:12460940; 4 more
- Tbk1: (TS22, RNA in situ) PMID:14681479
- Tjp1: (TS28, RT-PCR)
- Hs3st3b1 (heparan sulfate (glucosamine) 3-O-sulfotransferase 3B1): (TS22, RNA in situ) PMID:14681479
- Paxbp1: (TS22, RNA in situ) PMID:14681479; (TS22, RNA in situ) PMID:12466854
- Ntn1: (TS17, knock-in reporter) PMID:40578544; (TS23, RNA in situ) PMID:16602821; 4 more
- Itga7: (TS28, RT-PCR)
- Pax2: (TS17, RNA in situ) PMID:12915318; (TS17, RNA in situ) PMID:21858141; 2 more
- Sox21: (TS27, RNA in situ) PMID:15618518; (TS21, RNA in situ) PMID:15618518
- Plcl2: (TS22, RNA in situ) PMID:14681479
- Prmt1: (TS27, RNA in situ) PMID:16033648; (TS28, northern) PMID:10848611; 1 more
- Scamp5: (TS28, knock-in reporter) PMID:24194600
- Bcat1: (TS22, RNA in situ) PMID:14681479; (TS22, RNA in situ) PMID:17150414; 2 more
- Map2k6: (TS22, RNA in situ) PMID:14681479; (TS28, RT-PCR)
- Commd1 (COMM domain containing 1): (TS21, RNA in situ) PMID:17371845; (TS19, RNA in situ) PMID:17371845; 1 more
- Rtn4r: (TS28, RT-PCR) PMID:14614146; (TS28, RNA in situ) PMID:14664809; 1 more
- Slc38a10: (TS22, RNA in situ) PMID:14681479
- H1f10: (TS28, knock-in reporter) PMID:24194600
- Idh1: (TS22, RNA in situ) PMID:14681479
- Strn3: (TS28, knock-in reporter) PMID:24194600
- Srm: (TS22, RNA in situ) PMID:14681479
- Baiap2: (TS28, RNA in situ) PMID:16602821; (TS23, RNA in situ) PMID:16602821; 2 more
- Ifi44 (interferon-induced protein 44): (TS23, RNA in situ) PMID:16602821; (TS28, RNA in situ) PMID:16602821; 1 more
- Nop14: (TS23, RNA in situ) PMID:21267068
- Tcf20: (TS21, RNA in situ) PMID:15618518
- Zfp36l1: (TS17, RNA in situ) PMID:20059953; (TS19, RNA in situ) PMID:20059953; 1 more
- Macf1: (TS28, RNA in situ) PMID:16602821; (TS21, RNA in situ) PMID:15618518; 3 more
- Mbp: (TS28, RNA in situ) PMID:16602821; (TS19, immunohistochemistry) PMID:9736652; 3 more
- Cxcl9: (TS23, RNA in situ) PMID:16602821; (TS19, RNA in situ) PMID:16602821; 1 more
- Astn2: (TS28, RNA in situ) PMID:16602821; (TS23, RNA in situ) PMID:16602821
- Dusp14: (TS23, RNA in situ) PMID:16602821; (TS19, RNA in situ) PMID:16602821; 2 more
- Mageb18: (TS22, RT-PCR); (TS26, RT-PCR); 1 more
- Txnrd1: (TS22, RNA in situ) PMID:14681479
- Sub1: (TS27, RNA in situ) PMID:16033648
- Hdac6: (TS27, RT-PCR) PMID:34119632; (TS24, RT-PCR) PMID:34119632; 7 more
- Tacr1: (TS22, RNA in situ) PMID:14681479
- Akr1b8: (TS28, knock-in reporter) PMID:24194600
- Hira: (TS28, RNA in situ) PMID:16602821; (TS28, RT-PCR) PMID:14614146; 2 more
- Slc7a3: (TS28, RNA in situ) PMID:9334265
- Pax4: (TS21, RNA in situ) PMID:15618518
- Slc6a8: (TS27, RNA in situ) PMID:16033648; (TS22, RNA in situ) PMID:14681479
- Srp9: (TS28, knock-in reporter) PMID:24194600
- Lmcd1: (TS20, RNA in situ) PMID:14516664
- Dnajc5g: (TS28, knock-in reporter) PMID:24194600
- Ptpru: (TS28, knock-in reporter) PMID:24194600; (TS22, RNA in situ) PMID:14681479; 1 more
- Ces2g: (TS22, RNA in situ) PMID:14681479
- Trappc10: (TS22, RNA in situ) PMID:14681479; (TS22, RNA in situ) PMID:12466854
- Urb1: (TS22, RNA in situ) PMID:12466854
- Jazf1: (TS28, knock-in reporter) PMID:24194600
- Lrrn2: (TS17, RNA in situ) PMID:18848646
- Elovl6: (TS22, RNA in situ) PMID:14681479
- Alg2 (ALG2 alpha-1,3/1,6-mannosyltransferase): (TS28, knock-in reporter) PMID:24194600; (TS22, RNA in situ) PMID:14681479
- Ptcd3: (TS28, knock-in reporter) PMID:24194600
- Fxr2: (TS27, RNA in situ) PMID:16033648
- Vsnl1: (TS23, RNA in situ) PMID:16602821; (TS21, RNA in situ) PMID:22138150; 4 more
- Cbfa2t3: (TS20, RNA in situ) PMID:19618476; (TS19, RNA in situ) PMID:16602821; 3 more
- Pwp2: (TS22, RNA in situ) PMID:12466854
- Spock1: (TS23, RNA in situ) PMID:21267068
- Bco1: (TS22, RNA in situ) PMID:14681479
- Cdk5r1: (TS19, RNA in situ) PMID:16602821; (TS23, RNA in situ) PMID:8090221; 3 more
- Neurod6: (TS22, RNA in situ) PMID:14681479; (TS27, RNA in situ) PMID:15618518; 1 more
- Pfkfb2: (TS22, RNA in situ) PMID:14681479
- Cd8a: (TS28, RT-PCR)
- Ddx20: (TS21, RNA in situ) PMID:12007404
- Pitx2: (TS22, RNA in situ) PMID:14681479; (TS22, RNA in situ) PMID:14975719; 14 more
- Ryr3: (TS28, RNA in situ) PMID:10788707
- Sry: (TS28, RT-PCR) PMID:11085593
- Ewsr1: (TS27, RNA in situ) PMID:16033648
- Calm1: (TS23, RNA in situ) PMID:16602821; (TS28, RNA in situ) PMID:16602821; 2 more
- Fitm2: (TS28, knock-in reporter) PMID:24194600
- Camk2b (calcium/calmodulin-dependent protein kinase II, beta): (TS28, RT-PCR); (TS28, RNA in situ) PMID:16602821; 1 more
- Doc2g: (TS19, RNA in situ) PMID:16602821; (TS28, RNA in situ) PMID:16602821; 1 more
- Chchd3: (TS28, RNA in situ) PMID:16602821; (TS19, RNA in situ) PMID:16602821; 1 more
- Mpzl1: (TS28, knock-in reporter) PMID:24194600
- Igfl3: (TS28, knock-in reporter) PMID:24194600
- Wars2: (TS22, RNA in situ) PMID:14681479
- Klf14: (TS28, knock-in reporter) PMID:24194600
- Map3k14: (TS22, RNA in situ) PMID:14681479
- Kars1: (TS22, RNA in situ) PMID:14681479
- Wnt9b: (TS22, RNA in situ) PMID:14681479; (TS17, RNA in situ) PMID:35831952
- Lcp1: (TS28, knock-in reporter) PMID:24194600
- Ube2o: (TS28, knock-in reporter) PMID:24194600
- B3galt2: (TS22, RNA in situ) PMID:14681479
- Kdm1b: (TS22, RNA in situ) PMID:14681479
- Eif2b3: (TS23, RNA in situ) PMID:16602821; (TS19, RNA in situ) PMID:16602821; 1 more
- Sgo1: (TS22, RNA in situ) PMID:14681479
- Cox6b1: (TS22, RNA in situ) PMID:14681479
- Chst11: (TS22, RNA in situ) PMID:14681479
- Agrn: (TS26, RNA in situ) PMID:11018052
- Cyp7b1: (TS22, RNA in situ) PMID:14681479; (TS28, RT-PCR)
- Acaa1a: (TS22, RNA in situ) PMID:14681479
- App: (TS21, RNA in situ) PMID:30146491; (TS22, RNA in situ) PMID:14681479; 1 more
- Tmem222 (transmembrane protein 222): (TS28, knock-in reporter) PMID:24194600
- Robo2: (TS23, RNA in situ) PMID:16602821; (TS19, RNA in situ) PMID:16602821; 2 more
- Zfp788 (zinc finger protein 788): (TS22, RNA in situ) PMID:14681479
- St6gal1 (beta galactoside alpha 2,6 sialyltransferase 1): (TS22, RNA in situ) PMID:14681479
- Cnot10: (TS28, western) PMID:21741365
- Mab21l2: (TS21, RNA in situ) PMID:10495284; (TS17, RNA in situ) PMID:19482073; 10 more
- Rmp64: (TS28, knock-in reporter) PMID:24194600
- Hnrnpab: (TS19, RNA in situ) PMID:20059953; (TS19, RNA in situ) PMID:16602821; 4 more
- Spast: (TS28, knock-in reporter) PMID:24194600; (TS22, RNA in situ) PMID:14681479
- Acox1: (TS22, RNA in situ) PMID:14681479
- Dsc2: (TS28, RT-PCR)
- Rbfox3: (TS27, RNA in situ) PMID:16033648; (TS19, immunohistochemistry) PMID:33462115; 5 more
- Dvl3: (TS28, RT-PCR)
- Shisa3: (TS20, RNA in situ) PMID:17481602; (TS17, RNA in situ) PMID:17481602
- Pcp2: (TS19, RNA in situ) PMID:16602821; (TS23, RNA in situ) PMID:16602821; 1 more
- Erg: (TS22, immunohistochemistry) PMID:21060730; (TS22, RNA in situ) PMID:14681479
- Cxcl13: (TS19, RNA in situ) PMID:16602821; (TS28, RNA in situ) PMID:16602821; 1 more
- Kcnj6: (TS22, RNA in situ) PMID:14681479; (TS22, RNA in situ) PMID:12466854; 3 more
- Epyc: (TS28, RNA in situ) PMID:16602821; (TS19, RNA in situ) PMID:16602821; 1 more
- Rspo3: (TS17, RT-PCR) PMID:30146491; (TS23, RT-PCR) PMID:30146491; 2 more
- Elmo1: (TS23, RNA in situ) PMID:16602821; (TS25, RNA in situ) PMID:31521773; 3 more
- Ager: (TS28, RT-PCR)
- Ncald: (TS23, RNA in situ) PMID:21267068; (TS28, knock-in reporter) PMID:24194600
- Chst8 (carbohydrate sulfotransferase 8): (TS28, knock-in reporter) PMID:24194600
- Raly: (TS27, RNA in situ) PMID:16033648
- Utngn1: (TS21, RT-PCR) PMID:23027973; (TS21, RNA in situ) PMID:23027973
- Urod: (TS22, RNA in situ) PMID:14681479
- Igdcc3: (TS17, RNA in situ) PMID:9507132; (TS23, RNA in situ) PMID:16602821; 5 more
- Nomo1: (TS23, RNA in situ) PMID:16602821; (TS19, RNA in situ) PMID:16602821; 1 more
- Podxl2: (TS28, knock-in reporter) PMID:24194600; (TS20, RNA in situ) PMID:15953540
- Ngfr: (TS19, RNA in situ) PMID:16602821; (TS28, RNA in situ) PMID:16602821; 2 more
- Nat1: (TS28, knock-in reporter) PMID:24194600
- Per1: (TS21, RNA in situ) PMID:15618518; (TS19, RNA in situ) PMID:16602821; 3 more
- Kndc1: (TS22, RNA in situ) PMID:16099729
- Shroom1: (TS22, RNA in situ) PMID:14681479
- Abcc4: (TS22, RNA in situ) PMID:14681479
- Fgd1: (TS28, RT-PCR)
- Lpar6: (TS28, knock-in reporter) PMID:24194600
- Sstr1: (TS28, RT-PCR); (TS28, RNA in situ) PMID:16602821; 2 more
- Rad21l (RAD21-like (S. pombe)): (TS28, knock-in reporter) PMID:24194600
- Flrt3: (TS17, RNA in situ) PMID:16872596; (TS18, RNA in situ) PMID:16872596
- Rida: (TS28, RT-PCR)
- Htr1f: (TS19, RNA in situ) PMID:16602821; (TS28, RNA in situ) PMID:16602821; 3 more
- Uqcrh: (TS22, RNA in situ) PMID:14681479
- Zfp334 (zinc finger protein 334): (TS28, knock-in reporter) PMID:24194600
- Abat (4-aminobutyrate aminotransferase): (TS22, RNA in situ) PMID:14681479
- Rdh5: (TS18, RNA in situ) PMID:9539749; (TS22, RNA in situ) PMID:14681479
- Hirip3: (TS28, knock-in reporter) PMID:24194600
- Slc6a11: (TS28, RT-PCR); (TS23, RNA in situ) PMID:21267068
- Cd40: (TS28, RT-PCR)
- Syt3: (TS22, RNA in situ) PMID:14681479
- Cdh5 (cadherin 5): (TS23, RNA in situ) PMID:16602821; (TS19, RNA in situ) PMID:16602821; 1 more
- Eif3a (eukaryotic translation initiation factor 3, subunit A): (TS23, RNA in situ) PMID:16602821; (TS28, RNA in situ) PMID:16602821; 1 more
- Rbmxl2: (TS27, RNA in situ) PMID:16033648
- Akt3: (TS28, RNA in situ) PMID:16602821; (TS23, RNA in situ) PMID:16602821; 1 more
- Foxn1: (TS28, RNA in situ) PMID:16602821; (TS23, RNA in situ) PMID:16602821; 1 more
- Adrb1: (TS28, RT-PCR)
- Gjc1 (gap junction protein, gamma 1): (TS28, knock-in reporter) PMID:24194600
- Pxdn: (TS17, RNA in situ) PMID:18848646
- Chrd: (TS22, RNA in situ) PMID:14681479; (TS19, RNA in situ) PMID:16602821; 5 more
- Pak4: (TS22, RNA in situ) PMID:14681479
- Wnt5b: (TS19, RNA in situ) PMID:35831952; (TS19, RNA in situ) PMID:16602821; 6 more
- Dgkb (diacylglycerol kinase, beta): (TS28, RNA in situ) PMID:16602821; (TS23, RNA in situ) PMID:16602821; 2 more
- Brd7: (TS21, RNA in situ) PMID:15618518; (TS23, RNA in situ) PMID:16602821; 2 more
- Fah: (TS22, RNA in situ) PMID:14681479
- Slc41a1: (TS28, knock-in reporter) PMID:24194600
- Chdh: (TS22, RNA in situ) PMID:14681479
- Kctd11: (TS24, RNA in situ) PMID:12186855; (TS17, RNA in situ) PMID:12186855; 1 more
- P4ha3: (TS22, RNA in situ) PMID:14681479
- Cybb: (TS28, RT-PCR)
- Hes1: (TS20, RT-PCR) PMID:18499474; (TS19, RNA in situ) PMID:16602821; 5 more
- Mir125b-1: (TS28, northern) PMID:15845075; (TS27, northern) PMID:15845075
- Brca1 (breast cancer 1, early onset): (TS28, RT-PCR); (TS22, RNA in situ) PMID:14681479
- Dram2: (TS28, knock-in reporter) PMID:24194600
- Itga8: (TS28, knock-in reporter) PMID:24194600
- Col9a3: (TS19, RNA in situ) PMID:16602821; (TS23, RNA in situ) PMID:16602821; 1 more
- Samd9l: (TS28, knock-in reporter) PMID:24194600
- Or8b39: (TS19, RNA in situ) PMID:16602821; (TS23, RNA in situ) PMID:16602821; 1 more
- Gtf2ird1: (TS21, immunohistochemistry) PMID:12971990; (TS27, immunohistochemistry) PMID:12971990; 12 more
- Ppp1r35: (TS28, knock-in reporter) PMID:24194600
- Chrna7: (TS28, RNA in situ) PMID:16602821; (TS19, RNA in situ) PMID:16602821; 1 more
- Slc3a1 (solute carrier family 3, member 1): (TS22, RNA in situ) PMID:14681479
- Slc30a10: (TS19, RNA in situ) PMID:16602821; (TS28, RNA in situ) PMID:16602821; 1 more
- Tgtp1: (TS22, RNA in situ) PMID:14681479
- Pcdh17: (TS22, RNA in situ) PMID:14681479
- Vipr2 (vasoactive intestinal peptide receptor 2): (TS22, RNA in situ) PMID:14681479
- Dus2: (TS27, RNA in situ) PMID:16033648
- Gdap1: (TS28, knock-in reporter) PMID:24194600
- Atcay: (TS23, RNA in situ) PMID:21267068
- Srpk1: (TS22, RNA in situ) PMID:14681479
- Fmn2: (TS17, RNA in situ) PMID:10781961; (TS22, RNA in situ) PMID:15053972
- Reep6: (TS17, RNA in situ) PMID:17576135
- Etfa: (TS22, RNA in situ) PMID:14681479
- Adra2c: (TS19, RNA in situ) PMID:16602821; (TS28, RNA in situ) PMID:16602821; 1 more
- Cemip2: (TS22, RNA in situ) PMID:14681479
- Fam131a: (TS23, RNA in situ) PMID:16602821; (TS28, RNA in situ) PMID:16602821; 1 more
- Asah1: (TS19, RNA in situ) PMID:16602821; (TS23, RNA in situ) PMID:16602821; 2 more
- L1cam (L1 cell adhesion molecule): (TS19, immunohistochemistry) PMID:9593903; (TS23, immunohistochemistry) PMID:9593903; 5 more
- St6galnac5: (TS22, RNA in situ) PMID:14681479
- Ccdc33: (TS28, knock-in reporter) PMID:24194600
- Gprin1: (TS18, RNA in situ) PMID:18729205; (TS23, RNA in situ) PMID:18729205; 2 more
- Gfap: (TS28, RNA in situ) PMID:16602821; (TS28, immunohistochemistry) PMID:19725050; 3 more
- Nuak1: (TS20, knock-in reporter) PMID:16715502
- Tfap2b: (TS23, RNA in situ) PMID:7555706; (TS23, RNA in situ) PMID:16602821; 7 more
- Mboat1: (TS22, RNA in situ) PMID:14681479
- Adora2a: (TS28, RNA in situ) PMID:16602821; (TS23, RNA in situ) PMID:16602821; 2 more
- Fem1a: (TS19, RNA in situ) PMID:16602821; (TS23, RNA in situ) PMID:16602821; 1 more
- Src: (TS28, RT-PCR)
- Cdk14: (TS22, RNA in situ) PMID:14681479
- Adra2a: (TS19, RNA in situ) PMID:16602821; (TS28, RNA in situ) PMID:16602821; 2 more
- Efs: (TS28, RT-PCR)
- Ctsk: (TS19, RNA in situ) PMID:16602821; (TS28, RNA in situ) PMID:16602821; 1 more
- Rpn2: (TS22, RNA in situ) PMID:14681479
- Hs3st2: (TS22, RNA in situ) PMID:14681479
- Uhrf2: (TS21, RNA in situ) PMID:15618518
- Gria1: (TS28, RT-PCR); (TS22, RNA in situ) PMID:14681479
- Mir23b (microRNA 23b): (TS27, northern) PMID:15845075; (TS28, northern) PMID:15845075
- Rcan2: (TS28, RNA in situ) PMID:16602821; (TS23, RNA in situ) PMID:16602821; 1 more
- Gfra1: (TS26, RNA in situ) PMID:37298722; (TS28, RNA in situ) PMID:37298722; 1 more
- Zfp346: (TS28, knock-in reporter) PMID:24194600
- Hmx2: (TS28, knock-in reporter) PMID:24194600
- Gp9: (TS28, knock-in reporter) PMID:24194600
- Pgap2: (TS17, knock-in reporter) PMID:31232685
- Spdef: (TS22, RNA in situ) PMID:14681479
- Sox9: (TS27, RNA in situ) PMID:15618518; (TS22, RNA in situ) PMID:14681479; 7 more
- Gdf2 (growth differentiation factor 2): (TS22, RT-PCR) PMID:10894782
- Atp11a: (TS28, RNA in situ) PMID:16602821; (TS19, RNA in situ) PMID:16602821; 1 more
- Rtl4: (TS28, RT-PCR) PMID:26402067
- Lrrc4b: (TS17, RNA in situ) PMID:18848646
- Notch2: (TS19, RNA in situ) PMID:16602821; (TS23, RNA in situ) PMID:16602821; 1 more
- C9orf72: (TS28, knock-in reporter) PMID:24194600
- Ypel3: (TS28, knock-in reporter) PMID:24194600
- Med26: (TS19, RNA in situ) PMID:16602821; (TS23, RNA in situ) PMID:16602821; 1 more
- Atp5mf: (TS22, RNA in situ) PMID:14681479; (TS19, RNA in situ) PMID:16602821; 2 more
- Otud6b: (TS20, knock-in reporter) PMID:28343629; (TS28, knock-in reporter) PMID:28343629
- Dnm1: (TS28, knock-in reporter) PMID:24194600
- Bok: (TS19, RNA in situ) PMID:16602821; (TS28, RNA in situ) PMID:16602821; 1 more
- 9130024F11Rik: (TS22, RNA in situ) PMID:14681479
- Rest: (TS28, RNA in situ) PMID:16602821; (TS19, RNA in situ) PMID:16602821; 1 more
- Ackr3: (TS21, RNA in situ) PMID:31211835; (TS19, RNA in situ) PMID:31211835; 3 more
- Fam222b: (TS28, RNA in situ) PMID:16602821; (TS23, RNA in situ) PMID:16602821; 1 more
- Tgfbr1: (TS22, RNA in situ) PMID:14681479
- Fastkd5 (FAST kinase domains 5): (TS28, knock-in reporter) PMID:24194600
- Ube2e1: (TS17, RNA in situ) PMID:22783725
- Rab36: (TS28, knock-in reporter) PMID:24194600
- Arl4c: (TS19, RNA in situ) PMID:16602821; (TS23, RNA in situ) PMID:16602821; 2 more
- Kiss1r (KISS1 receptor): (TS28, knock-in reporter) PMID:24194600
- Hmgcll1: (TS22, RNA in situ) PMID:14681479
- Cnot1: (TS28, western) PMID:21741365; (TS22, RNA in situ) PMID:14681479; 3 more
- Fblim1: (TS21, RNA in situ) PMID:15618518
- Sgo2a: (TS22, RNA in situ) PMID:14681479
- Lrfn1: (TS17, RNA in situ) PMID:18848646
- Erbb3 (erb-b2 receptor tyrosine kinase 3): (TS26, RNA in situ) PMID:9342050
- Ncoa2: (TS19, RNA in situ) PMID:16602821; (TS28, RNA in situ) PMID:16602821; 1 more
- Epor: (TS19, immunohistochemistry) PMID:11807041
- Rnf31: (TS28, knock-in reporter) PMID:24194600
- Cep126: (TS28, knock-in reporter) PMID:24194600
- Itgb4: (TS28, RT-PCR)
- Dbn1: (TS28, knock-in reporter) PMID:24194600; (TS20, knock-in reporter) PMID:24194600
- Stk10: (TS21, RNA in situ) PMID:8956278
- Ptpn9: (TS21, RT-PCR) PMID:19727691; (TS21, western) PMID:19727691; 1 more
- Nt5m: (TS22, RNA in situ) PMID:14681479
- Gstp1 (glutathione S-transferase, pi 1): (TS22, RNA in situ) PMID:14681479; (TS19, RNA in situ) PMID:16602821; 2 more
- Naa20: (TS26, immunohistochemistry) PMID:22101279; (TS22, immunohistochemistry) PMID:22101279; 1 more
- Ptprs: (TS28, RNA in situ) PMID:16602821; (TS19, RNA in situ) PMID:16602821; 5 more
- Chuk (conserved helix-loop-helix ubiquitous kinase): (TS28, RT-PCR)
- Slc16a6: (TS23, RNA in situ) PMID:16602821; (TS28, RNA in situ) PMID:16602821; 1 more
- Nav1: (TS23, RNA in situ) PMID:21267068
- Pacsin1: (TS23, RNA in situ) PMID:16602821; (TS28, RNA in situ) PMID:16602821; 1 more
- Pmel: (TS22, RNA in situ) PMID:14681479
- Adra1b: (TS19, RNA in situ) PMID:16602821; (TS28, RNA in situ) PMID:16602821; 1 more
- Ndn: (TS22, RNA in situ) PMID:14681479; (TS28, western) PMID:10965153; 4 more
- Ntan1: (TS22, RNA in situ) PMID:14681479; (TS28, RT-PCR)
- Prim2: (TS22, RNA in situ) PMID:14681479
- Nrxn1 (neurexin I): (TS23, RNA in situ) PMID:7722633; (TS23, RNA in situ) PMID:21267068
- Fbp2: (TS28, RT-PCR)
- Mfsd2a: (TS28, knock-in reporter) PMID:24194600
- Atp6v0e2: (TS22, RNA in situ) PMID:14681479
- Drd2 (dopamine receptor D2): (TS19, RNA in situ) PMID:16602821; (TS17, RNA in situ) PMID:8601467; 4 more
- Dmbt1: (TS28, RNA in situ) PMID:16602821; (TS19, RNA in situ) PMID:16602821; 1 more
- Cnpy1: (TS23, RNA in situ) PMID:21267068
- Rrp8: (TS28, RNA in situ) PMID:16602821; (TS23, RNA in situ) PMID:21267068; 3 more
- Smarce1: (TS19, RNA in situ) PMID:20059953; (TS27, RNA in situ) PMID:15618518; 2 more
- Cdon: (TS19, RNA in situ) PMID:10974670; (TS19, RNA in situ) PMID:16602821; 2 more
- Ptpn5: (TS23, RNA in situ) PMID:16602821; (TS19, RNA in situ) PMID:16602821; 1 more
- Rilpl2: (TS28, knock-in reporter) PMID:24194600
- C1galt1: (TS22, RNA in situ) PMID:14681479
- AI606473: (TS22, RNA in situ) PMID:14681479
- Rnf19a: (TS27, RNA in situ) PMID:15618518
- Ntrk2: (TS20, RNA in situ) PMID:18760367; (TS17, RNA in situ) PMID:18848646; 3 more
- Mrap: (TS28, RNA in situ) PMID:12036298
- AA189760: (TS28, RNA in situ) PMID:15226823
- Hic2: (TS19, knock-in reporter) PMID:24748541
- Rfx2: (TS22, RNA in situ) PMID:14681479
- Zer1: (TS19, RNA in situ) PMID:16602821; (TS23, RNA in situ) PMID:16602821; 1 more
- Pitx1: (TS28, RNA in situ) PMID:37298722; (TS22, RNA in situ) PMID:14681479; 1 more
- Pbk: (TS22, RNA in situ) PMID:14681479
- Tk1: (TS22, RNA in situ) PMID:14681479
- Dock3: (TS19, RNA in situ) PMID:16602821; (TS23, RNA in situ) PMID:16602821; 1 more
- Sgk3: (TS22, RNA in situ) PMID:14681479
- Tenm4: (TS20, RNA in situ) PMID:12915301; (TS17, RNA in situ) PMID:12915301
- Casr: (TS28, RNA in situ) PMID:16602821; (TS23, RNA in situ) PMID:16602821; 1 more
- Hoxd11: (TS22, RNA in situ) PMID:14681479
- Nr2f6: (TS28, RNA in situ) PMID:16602821; (TS23, RNA in situ) PMID:16602821; 3 more
- Pcp4: (TS19, RNA in situ) PMID:16602821; (TS23, RNA in situ) PMID:16602821; 3 more
- Abca7: (TS22, RNA in situ) PMID:14681479
- Drd5: (TS28, RT-PCR); (TS19, RNA in situ) PMID:16602821; 2 more
- Cd5l: (TS19, RNA in situ) PMID:16602821; (TS28, RNA in situ) PMID:16602821; 1 more
- Klf10: (TS23, RNA in situ) PMID:16602821; (TS19, RNA in situ) PMID:16602821; 1 more
- Mthfd1: (TS22, RNA in situ) PMID:14681479
- Galnt16: (TS22, RNA in situ) PMID:14681479
- Ppfia4: (TS28, western) PMID:21618221; (TS23, RNA in situ) PMID:16602821; 2 more
- Cad (carbamoyl-phosphate synthetase 2, aspartate transcarbamylase, and dihydroorotase): (TS22, RNA in situ) PMID:14681479
- Rtn3 (reticulon 3): (TS21, RNA in situ) PMID:15618518; (TS27, RNA in situ) PMID:15618518
- Plac1: (TS24, RNA in situ) PMID:24014101; (TS20, RNA in situ) PMID:24014101; 1 more
- Khk (ketohexokinase): (TS19, RNA in situ) PMID:16602821; (TS23, RNA in situ) PMID:16602821; 1 more
- Smc3: (TS22, RNA in situ) PMID:14681479
- Bmp1: (TS23, RNA in situ) PMID:16602821; (TS19, RNA in situ) PMID:16602821; 1 more
- Mrm3: (TS28, knock-in reporter) PMID:24194600
- Cdk17: (TS19, RNA in situ) PMID:16602821; (TS23, RNA in situ) PMID:16602821; 1 more
- Mfng: (TS22, RNA in situ) PMID:14681479
- Dkk2 (dickkopf WNT signaling pathway inhibitor 2): (TS17, RNA in situ) PMID:10495270
- P2rx4: (TS28, RNA in situ) PMID:16602821; (TS19, RNA in situ) PMID:16602821; 1 more
- Sema4a (sema domain, immunoglobulin domain (Ig), transmembrane domain (TM) and short cytoplasmic domain, (semaphorin) 4A): (TS23, RNA in situ) PMID:16602821; (TS19, RNA in situ) PMID:16602821; 1 more
- Lepr (leptin receptor): (TS28, RNA in situ) PMID:16602821; (TS19, RNA in situ) PMID:16602821; 4 more
- Ints10: (TS28, knock-in reporter) PMID:24194600
- Fezf2: (TS28, RNA in situ) PMID:16602821; (TS23, RNA in situ) PMID:16602821; 2 more
- Lmo4: (TS25, RNA in situ) PMID:10512198; (TS27, RNA in situ) PMID:15618518; 1 more
- Dtx1: (TS22, RNA in situ) PMID:14681479
- Tmem97: (TS28, knock-in reporter) PMID:24194600
- Lalba: (TS22, RNA in situ) PMID:14681479
- Magea10: (TS26, RT-PCR); (TS22, RT-PCR); 1 more
- Htra2: (TS28, knock-in reporter) PMID:24194600
- Bbs1: (TS28, RNA in situ) PMID:16602821; (TS19, RNA in situ) PMID:16602821; 1 more
- Rnf20: (TS21, RNA in situ) PMID:15618518
- Slc14a2: (TS23, RNA in situ) PMID:21267068; (TS22, RNA in situ) PMID:14681479
- Slc32a1: (TS23, RNA in situ) PMID:21267068; (TS23, RNA in situ) PMID:16602821; 4 more
- Rnf11: (TS21, RNA in situ) PMID:15618518; (TS22, RNA in situ) PMID:14681479
- Ephb1 (Eph receptor B1): (TS19, RNA in situ) PMID:16602821; (TS23, RNA in situ) PMID:16602821; 2 more
- Nr2f1: (TS17, RNA in situ) PMID:8183930; (TS28, knock-in reporter) PMID:24194600; 10 more
- Tmem50b: (TS22, RNA in situ) PMID:12466854; (TS22, RNA in situ) PMID:14681479
- Has2: (TS22, RNA in situ) PMID:14681479
- Atg16l1: (TS19, RNA in situ) PMID:16602821; (TS23, RNA in situ) PMID:16602821; 1 more
- Il6st: (TS28, knock-in reporter) PMID:24194600
- Pttg1ip (pituitary tumor-transforming 1 interacting protein): (TS22, RNA in situ) PMID:14681479; (TS22, RNA in situ) PMID:12466854
- Ift22: (TS28, knock-in reporter) PMID:24194600
- Atoh8: (TS27, RNA in situ) PMID:15618518; (TS20, RNA in situ) PMID:25578518; 3 more
- Tpp1: (TS23, RNA in situ) PMID:16602821; (TS28, RNA in situ) PMID:16602821; 1 more
- Retsat: (TS28, knock-in reporter) PMID:24194600
- D630045J12Rik: (TS28, RNA in situ) PMID:16602821; (TS19, RNA in situ) PMID:16602821; 1 more
- Pycr2: (TS22, RNA in situ) PMID:14681479
- Gas5: (TS22, RNA in situ) PMID:14681479
- Unc5cl: (TS23, RNA in situ) PMID:16602821; (TS19, RNA in situ) PMID:16602821; 1 more
- Tmed4: (TS23, RNA in situ) PMID:16602821; (TS19, RNA in situ) PMID:16602821; 1 more
- Nudt5: (TS22, RNA in situ) PMID:14681479
- Crat (carnitine acetyltransferase): (TS22, RNA in situ) PMID:14681479
- Inmt: (TS22, RNA in situ) PMID:14681479
- Phkg2: (TS28, knock-in reporter) PMID:24194600
- C1qb (complement component 1, q subcomponent, beta polypeptide): (TS28, knock-in reporter) PMID:24194600
- Ppp1r11: (TS28, RNA in situ) PMID:16602821; (TS23, RNA in situ) PMID:16602821; 1 more
- Sv2b: (TS22, RNA in situ) PMID:14681479
- Fgd5 (FYVE, RhoGEF and PH domain containing 5): (TS21, RNA in situ) PMID:15618518
- Defb11: (TS19, RNA in situ) PMID:16602821; (TS23, RNA in situ) PMID:16602821; 1 more
- Gtf2h2 (general transcription factor II H, polypeptide 2): (TS22, RNA in situ) PMID:14681479
- Oprk1: (TS25, RNA in situ) PMID:9502813; (TS23, RNA in situ) PMID:9502813; 4 more
- Rhpn1: (TS28, knock-in reporter) PMID:24194600
- Egfr: (TS23, RNA in situ) PMID:32561725; (TS23, RNA in situ) PMID:16602821; 2 more
- Emx1: (TS25, immunohistochemistry) PMID:8843394; (TS28, knock-in reporter) PMID:24194600; 1 more
- Mir23a: (TS27, northern) PMID:15845075; (TS28, northern) PMID:15845075
- G6pc3 (glucose 6 phosphatase, catalytic, 3): (TS22, RNA in situ) PMID:14681479
- Cacna1g: (TS28, RNA in situ) PMID:16602821; (TS19, RNA in situ) PMID:16602821; 1 more
- Mylk: (TS28, RNA in situ) PMID:16602821; (TS19, RNA in situ) PMID:16602821; 1 more
- Mettl28 (methyltransferase like 28): (TS28, knock-in reporter) PMID:24194600
- Irx6: (TS27, RNA in situ) PMID:15618518; (TS21, RNA in situ) PMID:15618518; 1 more
- Tnfsf10: (TS23, RNA in situ) PMID:16602821; (TS19, RNA in situ) PMID:16602821; 1 more
- Irf9: (TS28, RT-PCR)
- Rsph1: (TS22, RNA in situ) PMID:14681479
- Brca2: (TS22, RNA in situ) PMID:14681479; (TS28, RT-PCR)
- Abcb6: (TS23, RNA in situ) PMID:16602821; (TS28, RNA in situ) PMID:16602821; 1 more
- Ddr1: (TS23, RNA in situ) PMID:16602821; (TS19, RNA in situ) PMID:16602821; 1 more
- Hspb7: (TS22, RNA in situ) PMID:14681479
- Zbtb4: (TS28, knock-in reporter) PMID:24194600
- Pik3ca: (TS22, RNA in situ) PMID:14681479
- Actl6a: (TS28, RNA in situ) PMID:16602821; (TS19, RNA in situ) PMID:16602821; 1 more
- Slco3a1: (TS23, RNA in situ) PMID:21267068
- Cops5: (TS27, RNA in situ) PMID:15618518; (TS27, RNA in situ) PMID:16033648
- Tmed10: (TS28, knock-in reporter) PMID:24194600
- Igh-V7183: (TS28, RT-PCR)
- Prune2: (TS22, RNA in situ) PMID:14681479
- Tspan5 (tetraspanin 5): (TS24, RNA in situ) PMID:11472858
- Cmtr1: (TS27, RNA in situ) PMID:16033648
- Mbd4: (TS19, RNA in situ) PMID:16602821; (TS23, RNA in situ) PMID:16602821; 1 more
- Ftcd: (TS22, RNA in situ) PMID:14681479
- Ap2m1: (TS22, RNA in situ) PMID:14681479
- Slc29a4: (TS28, RNA in situ) PMID:17408864; (TS28, RT-PCR) PMID:17408864
- Sim2: (TS24, RNA in situ) PMID:8812055; (TS19, northern) PMID:8812055; 2 more
- Parp11: (TS28, knock-in reporter) PMID:24194600
- Mnat1: (TS28, RT-PCR)
- Plcb4: (TS22, RNA in situ) PMID:14681479; (TS28, knock-in reporter) PMID:24194600
- Mex3a (mex3 RNA binding family member A): (TS27, RNA in situ) PMID:16033648
- Top2a: (TS22, RNA in situ) PMID:14681479
- Cxcl1: (TS23, RNA in situ) PMID:16602821; (TS28, RNA in situ) PMID:16602821
- Panx2: (TS28, knock-in reporter) PMID:24194600
- Lhx3 (LIM homeobox protein 3): (TS23, RNA in situ) PMID:16602821; (TS22, RNA in situ) PMID:14681479; 3 more
- Ranbp1: (TS28, RT-PCR) PMID:14614146
- Arl6ip1: (TS28, RNA in situ) PMID:16602821; (TS23, RNA in situ) PMID:16602821; 1 more
- Dmrta1: (TS22, RNA in situ) PMID:41630050
- Gdi1: (TS20, RNA in situ) PMID:7543319
- Mapk8ip3: (TS28, western) PMID:10629060
- Srgap2: (TS28, RNA in situ) PMID:16602821; (TS23, RNA in situ) PMID:16602821; 1 more
- Ndrg1: (TS28, knock-in reporter) PMID:24194600
- Eif2ak2 (eukaryotic translation initiation factor 2-alpha kinase 2): (TS27, RNA in situ) PMID:16033648
- Gpr26: (TS22, RNA in situ) PMID:17363172
- Hnrnpk: (TS27, RNA in situ) PMID:16033648
- Phf24: (TS19, RNA in situ) PMID:16602821; (TS23, RNA in situ) PMID:16602821; 1 more
- Wars1: (TS22, RNA in situ) PMID:14681479; (TS19, RNA in situ) PMID:16602821; 2 more
- Cables1 (CDK5 and Abl enzyme substrate 1): (TS28, RNA in situ) PMID:16602821; (TS19, RNA in situ) PMID:16602821; 1 more
- Lrrc49: (TS28, knock-in reporter) PMID:24194600
- Pdk1 (pyruvate dehydrogenase kinase, isoenzyme 1): (TS28, knock-in reporter) PMID:24194600
- Sh3gl3: (TS17, RNA in situ) PMID:10816441
- Zfp945: (TS19, RNA in situ) PMID:16602821; (TS28, RNA in situ) PMID:16602821; 1 more
- Hey1: (TS17, RNA in situ) PMID:15618518; (TS17, RNA in situ) PMID:10403790; 1 more
- Brdt: (TS28, RNA in situ) PMID:16602821; (TS19, RNA in situ) PMID:16602821; 1 more
- Mir688: (TS26, knock-in reporter) PMID:22570807
- Nsdhl: (TS22, RNA in situ) PMID:14681479

Structure: midbrain
Identifier: EMAPA:16974
Parent terms: part of brain
Child terms with annotated genes: midbrain floor plate (119); midbrain lateral wall (1414); mesencephalic vesicle (17); midbrain roof plate (1799); midbrain meninges (140); cerebral aqueduct (24); midbrain tegmentum (1555); periaqueductal grey (44); midbrain reticular formation (2); midbrain vascular element (9); substantia nigra (122); ventral tegmental area (54); cerebral peduncle (8); mesomere (46)
